Organism: Homo sapiens
Source: Harmonizome dataset Reactome Pathways 2024
Set type: pathway
Association: protein-pathway associations from curated pathways
Measurement: association by literature curation

Genes (54):
AKT2, CILP, FGF1, FGF10, FGF16, FGF17, FGF18, FGF19, FGF2, FGF20, FGF22, FGF23, FGF3, FGF4, FGF5, FGF6, FGF7, FGF8, FGF9, FGFR1, FGFR2, FGFR3, FGFR4, FLT3, FLT3LG,
FRS2, GAB1, GAB2, GRB2, HRAS, IGF1, IGF1R, IGF2, IRS1, IRS2, IRS4, KL, KLB, KRAS, NRAS, PDE3B, PDPK1, PIK3C3, PIK3CA, PIK3CB, PIK3R1, PIK3R2, PIK3R4, PTPN11, SHC1,
SOS1, THEM4, TLR9, TRIB3

Gene set: Signaling by Type 1 Insulin-like Growth Factor 1 Receptor (IGF1R)
Link: https://reactome.org/PathwayBrowser/#/R-HSA-2404192
